GO term: amino acid activation for nonribosomal peptide biosynthetic process
Species: Pseudomonas aeruginosa PAO1
Database: Gene Ontology annotations
Description: Activation of an amino acid for incorporation into a peptide by a nonribosomal process.
Identifier: GO:0043041
Parent terms: is a amino acid activation; part of nonribosomal peptide biosynthetic process
Aspect: biological process
Evidence codes: IBA biological aspect of ancestor; IEA electronic annotation

Genes annotated directly (7):
- PA3327 (non-ribosomal peptide synthetase): involved in, IBA; IEA
- pvdL (peptide synthase): involved in, IEA
- ambB (protein AmbB): involved in, IBA
- pvdJ (pyoverdine biosynthesis protein PvdJ): involved in, IBA; IEA
- pvdD (pyoverdine synthetase D): involved in, IBA; IEA
- pchF (pyochelin synthetase): involved in, IBA
- PA1221 (hypothetical protein): involved in, IBA
